# AANAT

Organism: Homo sapiens
Source: Harmonizome dataset Pathway Commons Protein-Protein Interactions
Set type: interacting protein
Association: protein-protein associations from low-throughput or high-throughput protein-protein interaction data
Measurement: association by data aggregation

aralkylamine N-acetyltransferase. The protein encoded by this gene belongs to the acetyltransferase superfamily. It is the penultimate enzyme in melatonin synthesis and controls the night/day rhythm in melatonin production in the vertebrate pineal gland. Melatonin is essential for the function of the circadian clock that influences activity and sleep. This enzyme is regulated by cAMP-dependent phosphorylation that promotes its interaction with 14-3-3 proteins and thus protects the enzyme against proteasomal degradation. This gene may contribute to numerous genetic diseases such as delayed sleep phase syndrome. Alternatively spliced transcript variants encoding different isoforms have been found for this gene. [provided by RefSeq, Oct 2009] (NCBI Entrez Gene Database, 15)

Genes (3):
- F2 (coagulation factor II, thrombin)
- YWHAZ (tyrosine 3-monooxygenase/tryptophan 5-monooxygenase activation protein zeta)
- PRKACA (protein kinase cAMP-activated catalytic subunit alpha)

Link: http://www.ncbi.nlm.nih.gov/gene/15
